microRNA set: NONHSAG006936
Species: Homo sapiens
Database: miEAA, NPInter mature

microRNAs (2):
- hsa-miR-138-2-3p
- hsa-miR-299-3p
